# intein-mediated protein splicing

Organism: Drosophila melanogaster
Source: Gene Ontology annotations
Aspect: biological process
Evidence codes: IEA electronic annotation

The removal of an internal amino acid sequence (an intein) from a protein during protein maturation; the excision of inteins is precise and the N- and C-terminal exteins are joined by a normal peptide bond. Protein splicing involves 4 nucleophilic displacements by the 3 conserved splice junction residues.

Genes annotated directly (1):
- hh (hedgehog): involved in, IEA

Identifier: GO:0016539
Parent terms: is a protein splicing
